# decreased acetylcholine level

Organism: Mus musculus
Source: Mouse Genome Informatics, Mammalian Phenotype annotations of single-gene genotypes

less than the normal amount of acetylcholine

Genes whose perturbation gives this phenotype (1):
- Hip1 (huntingtin interacting protein 1): Hip1<tm5.1(HIP1)Tsr>/Hip1<tm5.1(HIP1)Tsr> PMID:30224518

Identifier: MP:0021012
Synonyms: decreased Ach level; reduced Ach level
Parent terms: is a decreased hormone level; is a abnormal acetylcholine level
